Organism: Homo sapiens
Source: miEAA, miRPathDB GO Biological process mature

microRNAs (12):
- hsa-miR-1-3p
- hsa-miR-15a-5p
- hsa-miR-15b-5p
- hsa-miR-16-5p
- hsa-miR-195-5p
- hsa-miR-320c
- hsa-miR-34a-5p
- hsa-miR-4524a-5p
- hsa-miR-4524b-5p
- hsa-miR-497-5p
- hsa-miR-503-5p
- hsa-miR-646

microRNA set: antigen processing and presentation of peptide or polysaccharide antigen via MHC class II
